UBE2L3
Homo sapiens, Harmonizome dataset Pathway Commons Protein-Protein Interactions

ubiquitin-conjugating enzyme E2L 3. The modification of proteins with ubiquitin is an important cellular mechanism for targeting abnormal or short-lived proteins for degradation. Ubiquitination involves at least three classes of enzymes: ubiquitin-activating enzymes (E1s), ubiquitin-conjugating enzymes (E2s) and ubiquitin-protein ligases (E3s). This gene encodes a member of the E2 ubiquitin-conjugating enzyme family. This enzyme is demonstrated to participate in the ubiquitination of p53, c-Fos, and the NF-kB precursor p105 in vitro. Several alternatively spliced transcript variants have been found for this gene. [provided by RefSeq, Sep 2009] (NCBI Entrez Gene Database, 7332)

Link: http://www.ncbi.nlm.nih.gov/gene/7332
Set type: interacting protein
Association: protein-protein associations from low-throughput or high-throughput protein-protein interaction data
Measurement: association by data aggregation

Genes (955):
PSMA6, IGF2BP1, SRP14, AP2B1, HSPD1, RPL36, APEX1, YES1, TRAP1, PSMC6, SRI, KRT75, PUF60, DDX6, OPA1, ARHGEF1, UBA6, NDUFS3, ITIH4, PFKL, SRPRB, NFKBIA, SF3B1, SNRPE, PDHB,
NUP210, EEF1G, RBBP4, SMAD4, CSE1L, TPI1, YLPM1, SFPQ, LTV1, TPM1, DTX3, HERC3, APOC3, AGO1, DIMT1, NCOA5, AP3D1, SF3A1, WWP2, KHDRBS1, C1R, NHP2, TUBA1B, UBA1, ACLY,
RAC1, MYL12B, GARS1, MRPS6, HNRNPAB, PSMA5, TARDBP, IPO5, CSTB, NSDHL, APOA4, RAP1B, FLOT1, NAP1L1, HEBP2, SF3A3, CNOT1, CPSF7, YWHAH, RPL7, H2AC1, EXOSC2, MAPK6, DDX47, ANXA2,
LUM, UBOX5, PRDX1, LRRC59, PCBP1, IRS4, CSNK2B, NDUFA7, SEPTIN5, MRPS34, RAE1, PPP2CA, STUB1, MAP1LC3B, SPTBN1, XRCC5, CSNK2A2, STK4, EIF3F, TIMM50, CDK5, YWHAB, NIPSNAP2, PHGDH, HADHB,
CFH, AKR1C1, TMEM160, C3, CLTC, RPL28, IQGAP2, ATG3, DYNC1H1, LCP1, PRKCI, GLUD1, RPL38, PRPF8, RPLP0, CCT8, RPL27A, RPS9, MTAP, GABARAPL2, RPLP2, TFRC, NONO, SND1, KRT8,
HNRNPH2, SNU13, FAU, USP15, MCM6, HMGB1, DDX18, SLC25A3, NME2, RPS20, PDXK, PRMT5, PRPS2, SNRPD3, STON2, TRAF6, EIF4H, RNF113B, HADHA, ENO2, KRT9, ALDOA, TKT, UBE3A, C4BPA,
EIF5A, QKI, CAP1, SRPX, EIF3B, TUBA1A, SARS1, UBC, RASSF5, RNF103, ARF1, SIPA1, EEF1B2, SNRPB, RPS26, HSPG2, CCT2, DNA2, VTN, TUBA4A, GDI2, MID1, RUVBL2, UBE2V1, HACE1,
GOT1, RPS24, YAP1, ATP1A1, PA2G4, ZAP70, PAICS, NUP155, BAG2, KRT13, ALDH1B1, C1S, NOP58, PRKDC, ZNFX1, AP2A2, RPS8, PPP1CA, GMDS, GFAP, NAPA, SRSF1, SNRPA, MRTO4, SPTLC2,
RBM14, CORO1B, VASP, ATP5F1A, RCC1, LGALS1, SNRPD1, DOCK7, FOXK1, HNRNPA0, C18orf32, PRPF19, KARS1, ILF2, FGA, PRPF4, FSCN1, RPS17, ALB, SET, CAPZA1, NHERF1, AIMP2, NIPSNAP1, EEF1A1,
RBMX, PELP1, KRT5, RELA, TPR, EEF1A2, MDM2, PPP2R2D, NEDD4, AP2A1, SEC61A1, ACO2, IGF2R, TLN1, RPL29, STX4, RPL24, HACD3, RBM15B, EIF5B, ETFA, RPS4X, ATIC, PRPF6, SNRNP200,
PRDX6, SSBP1, IGF2BP3, CAPZB, YWHAE, FIS1, RTRAF, LRBA, ANP32B, HSPH1, ITGA5, USP34, C4BPB, IQCB1, EIF5, CCT6A, HDAC1, SEPTIN9, RPLP1, STRBP, SAFB, NIF3L1, TK1, IGLL5, EIF4E2,
HNRNPA1, SRSF9, SRSF2, COPB1, TUBA3C, CLIC2, CPSF6, AHCY, MRPS14, PGK1, VHL, RPL12, HNRNPA2B1, SNRPG, KIDINS220, ARF6, GPI, UBE2N, C4A, MRPL53, RPL23A, UBE2D2, TTR, SLC25A6, RPL13A,
TECR, MDN1, CAD, XPO5, TPM3, AGO3, ACACA, TIA1, ERLIN2, PYGB, PDCD10, ABCF1, ACTR3, IDH1, HNRNPD, SUGP1, TRAF7, STXBP3, KANK2, VIM, RPL14, HNRNPH1, OXSR1, RPS25, UBA52,
DAGLB, XIAP, DNAJA1, ARPC4, PDCD6IP, SEC23A, TRA2A, MYL6, MRPS11, MARK2, RPL3, RNPS1, DHX15, CUL3, FERMT2, CCT4, SSR4, CS, TUBB3, SMAD7, NUCLEOLIN, CORO1C, F2, TUFM, SAA2,
MYH9, LGALS3BP, FUS, HSP90AA1, ERH, EMG1, HSP90AB2P, MRPS28, ZCCHC8, PPP2R1A, SMURF2, CLU, RBMXL2, SQSTM1, HNRNPM, APOM, EEF2, RBM22, P4HB, HRG, KPNA2, H2AZ2, RPL21, RBM12, IGLC2,
PDLIM5, HNRNPA3, FKBP1A, PSMA2, CP, C6, COPG1, APOC2, TARS1, H2BC21, VPS26A, PPID, PPP1CC, PFKP, TFAM, HNRNPUL2, HSPA1L, GART, AGO2, MCM2, HSPE1, CTTN, AMPD1, PTGES3, IMPDH2,
FBXO2, DHX30, RNH1, GSTO1, CCNB1IP1, NUP214, SLC25A1, HNRNPUL1, ARHGAP1, PPIA, H2BC12L, SLC3A2, PLOD1, CELF2, KYAT3, SSB, RPN1, ITGB1, CTPS1, GRWD1, RNF125, UBE3C, PCK2, NFKB1, SUPT5H,
SRSF3, SAR1A, MYL4, SNRNP70, CACNA1B, XRCC6, MAP1LC3A, ZNF326, PRDX2, YBX1, STK3, UBR5, RNF19A, KNG1, RAP2B, FERMT3, POFUT2, DIAPH1, SNCA, RAN, ATP5F1C, ECPAS, SNRPC, CLINT1, MAP1S,
ATP6V1B2, PDAP1, PSMB5, CBLC, SLC25A13, TUBB6, PSMD13, RPS3, LDHB, MACF1, DLAT, RPS11, PSMD6, SIN3A, AURKA, OTUB1, DLD, CSNK2A1, HSPA4, RPS7, RNF19B, PDIA3, F8, RAP2C, CHTOP,
HSPA6, HNRNPC, EPN1, PRDX3, GAPDH, HSPA9, BAG6, MPP1, ILF3, PRKAB1, PSMC1, NPM1, RRP1, DNM1L, GSTK1, PCMT1, IDI1, MAT2A, MATR3, DSP, RPL18A, NPEPPS, ALYREF, CCT7, SDHA,
VPS45, MAP4, UBE4B, MCM3, PABPC1, RPS27A, UBE3B, BIRC3, SRSF10, POLR1C, CLNS1A, KHSRP, RBM3, SRSF4, TXN, SYNE1, NAT10, PLOD3, FLNA, DARS1, PICALM, RASSF1, S100A9, G6PD, RPS2,
TRIM25, PUS1, SRP9, FASN, NEDD4L, PSMD11, YWHAQ, NARS1, RBBP6, CAND1, RPL18, SPTAN1, BAG3, TIGAR, PTBP1, GC, HNRNPK, PURA, COXFA4, DAZAP1, AHNAK, PJA1, MED14, TRIM28, ZYX,
ARIH1, SAFB2, DAB2, AHCYL1, HNRNPU, PRKN, APOC1, MYCBP2, MYC, FLOT2, KRT71, CLIC1, RBX1, RAB1A, KLC1, SRSF7, RAB10, ITGAV, PCNA, HSPA4L, POLR2A, NAPG, VDAC2, EPB41, ABAT,
ORM2, OLA1, SMARCC2, RPL35, PON1, CNN2, HP, TRIM21, TRIM41, FGB, POLR2C, TMX1, RNF2, TSNAXIP1, VCP, HSPB1, IDH2, PDCD5, DHX9, YTHDF2, RBM15, NDUFA9, IGFALS, EFTUD2, UBB,
TRIP12, TFG, CLIC5, AHSG, RUVBL1, PINX1, RPL8, ACTA2, RCBTB1, CKB, C1QBP, BIRC2, IQSEC1, EWSR1, TIAL1, COL6A6, SHMT2, FEN1, RPL4, RPS23, UBXN7, RPL13, TMED10, RPL6, BMP2K,
EIF4G3, BUB3, ANP32A, LSM12, ITCH, RTCB, UBASH3A, DUOX1, PRPF38B, DHX29, CBX3, APOA2, USP9X, PTEN, SYNCRIP, KRT31, USP26, NEK1, BZW2, RACK1, KEAP1, PSMD2, WWP1, RPS10, ACOT13,
DDX3X, GNAI3, NDUFA2, TCP1, ACTN1, MOV10, FLNB, YWHAG, NCBP1, PI4KA, TUBB4B, HSP90AB1, SLC25A5, DAP3, APOBEC3B, KRT19, ILK, AARS1, PFN1, RNF144B, KRT1, UBE2M, KRT18, GMPS, ATG4A,
SMAP2, HNRNPR, TGM2, APOBEC3C, VAPA, WDR1, APOA1, ST13, KRT14, RAD23A, VCL, PLG, SRRT, IPO7, ATG7, SNAP23, UBE2V2, QARS, SMCHD1, APCS, OPTN, RCC2, COMT, HSP90B1, SEPTIN2,
ESYT1, ACAD9, UCHL3, RAB7A, RPL5, ZW10, BRCA1, TAGLN2, IGHG2, KRT27, COPA, PRPF39, HSPA5, H2BC11, HNRNPH3, ATP2A2, ITIH2, KRT2, ACTB, HNRNPF, EIF3K, RPS13, STOM, GLRX3, CASP8,
BAG4, SEC22B, TRIM39, AP2M1, MTHFD1, USP39, PDIA6, CPNE1, GAR1, ARIH2, AICDA, CKAP5, GANAB, FLG2, GCC2, YAE1, HNRNPCL1, RAB11B, NECAP2, BEND5, OAT, MAP1A, UBXN1, GRB2, EIF5A2,
FN1, PDIA4, PGAM5, PON3, HNRNPDL, EIF2S3, EPYC, PSMA7, TUBB1, TNPO2, DDX5, ATG4B, PRKAR2A, HNRNPL, PSMG2, VPS35, ARPC3, DNAJB1, RBCK1, A1BG, RNF144A, SEC23B, AFDN, SAMHD1, TUBA1C,
A2M, CCT5, EIF1B, SUB1, XPO1, CBL, RPL19, EPRS1, GTPBP4, HYOU1, SEC61B, MAPRE1, RPS19, HPR, RPA1, HSPA8, KRT24, NDUFA5, KRT77, KRT10, CLTB, NUMA1, SAA4, CIZ1, ELAVL1,
NUP205, MARS1, HSPA1B, RSU1, FDFT1, RPL10A, DDX20, IPO4, RPA2, RPL15, ENO1, HMGA1, EIF4A1, KIRREL1, MDH2, RPS14, SEC24B, PSMB1, NACA, RPL31, ARL2, CUL9, MCM5, MIF, LASP1,
GSTP1, PGM2, ITGA4, NR3C1, FARSB, FOXK2, DDX17, IQGAP1, GALE, HMGB2, PRKCB, PKM, ACAA1, GTF3C4, TTC9C, CD5L, DNAJC10, LDHA, SRRM2, NSMAF, GSN, PSMG1, XRN2, ALDOC, BZW1,
DENND3, MOGS, RALY, MRPS22, EPS15, U2AF1, PSMB2, SF1, SERBP1, STIP1, INPP4B, RBM12B, PSMB3, MRPL13, ASNS, NME1, MAP7D1, DDX1, H1-5, MSN, BROX, ESYT2, PAFAH1B2, ACTBL2, RNF216,
CYP2C8, UBE2D1, APOE, NAA15, FLNC, HDHD5, KPNB1, TH, THOC6, MAP1B, TUBB, LIG4, JUP, YWHAZ, AIFM1, UGDH, COPE, TAF15, RPL11, MKRN3, FGG, ZNF638, MYO1B, MYH10, SCRIB,
MTHFD1L, CFL1, TTLL12, TUBB2A, LRRC47, PRMT1, RPS16, GABARAP, UBE2B, MRPS23, FYCO1, SF3B3, HSPA7, PEF1, YBX3, SEC24C, EZR, CNDP2, FOS, NDUFV2, CDK2, PDCD6, VPS28, KYNU, TIMM44,
RAB5C, PKLR, TNRC6B, NCOA1, CDC73, MCCC2, ACTC1, DGAT2L7P, KLHL12, PRXL2A, SMURF1, RPS15, ATP5F1B, PHB1, DCPH1, PLCB3, DHX8, PPA1, ATXN3, ANXA1, CACYBP, MSH6, ALDH3A2, RAB35, ACTN4,
CLTCL1, CTSD, DTD1, DNAJC7, HUWE1
